microRNA set: aspartate catabolic process (GO:0006533)
Species: Homo sapiens
Database: miEAA, GO Annotations indirect mature

microRNAs (79):
- hsa-miR-548ar-3p
- hsa-miR-6779-5p
- hsa-miR-200c-3p
- hsa-miR-629-3p
- hsa-miR-181c-5p
- hsa-miR-455-3p
- hsa-miR-3622b-5p
- hsa-miR-4676-3p
- hsa-miR-548f-3p
- hsa-miR-6826-3p
- hsa-miR-548e-3p
- hsa-miR-452-5p
- hsa-miR-6780a-5p
- hsa-miR-490-3p
- hsa-miR-4448
- hsa-miR-196a-5p
- hsa-miR-483-3p
- hsa-miR-153-5p
- hsa-miR-4768-3p
- hsa-miR-149-3p
- hsa-miR-8485
- hsa-miR-25-5p
- hsa-miR-5003-5p
- hsa-miR-205-5p
- hsa-miR-6893-5p
- hsa-miR-203a-3p
- hsa-miR-1827
- hsa-miR-551b-5p
- hsa-miR-3192-5p
- hsa-miR-122b-5p
- hsa-miR-6799-5p
- hsa-miR-6867-3p
- hsa-miR-100-3p
- hsa-miR-7106-5p
- hsa-miR-6887-3p
- hsa-miR-6499-3p
- hsa-miR-6785-5p
- hsa-miR-30b-3p
- hsa-miR-429
- hsa-miR-181b-5p
- hsa-miR-4537
- hsa-miR-3689c
- hsa-miR-3689a-3p
- hsa-miR-4764-3p
- hsa-miR-6808-5p
- hsa-miR-5582-3p
- hsa-miR-4649-3p
- hsa-miR-17-3p
- hsa-miR-200b-3p
- hsa-miR-548a-3p
- hsa-miR-93-3p
- hsa-miR-3689b-3p
- hsa-miR-181a-5p
- hsa-miR-6740-5p
- hsa-miR-769-5p
- hsa-miR-4713-5p
- hsa-miR-548az-3p
- hsa-miR-484
- hsa-miR-6795-3p
- hsa-miR-940
- hsa-miR-4728-5p
- hsa-miR-4722-5p
- hsa-miR-4327
- hsa-miR-5197-5p
- hsa-miR-1250-3p
- hsa-miR-1273h-5p
- hsa-miR-6750-3p
- hsa-let-7b-5p
- hsa-miR-892c-3p
- hsa-miR-181d-5p
- hsa-miR-16-5p
- hsa-miR-342-3p
- hsa-miR-1324
- hsa-miR-6516-5p
- hsa-miR-92a-3p
- hsa-miR-5701
- hsa-miR-7851-3p
- hsa-miR-6883-5p
- hsa-miR-549a-3p
